Organism: Homo sapiens
Source: Enrichr library DepMap CRISPR GeneDependency CellLines 2023
Set type: genes whose CRISPR knockout reduces the fitness of a cancer cell line
Resource: https://depmap.org/

Genes (334):
ABHD17A, ACD, ADAM11, ADAT3, AHCYL1, AK2, ALG10B, ANAPC7, AP3S1, ARHGEF5, ATG9A, BET1, BLTP2, BRD1, BTAF1, C17orf58, C1QTNF9B, C9orf78, CA5A, CACNB3, CAD, CADM4, CASC3, CBLL1, CCDC137,
CCNC, CCND2, CD2BP2, CDC25A, CDIN1, CDK6, CDS2, CEND1, CENPP, CEP131, CEP135, CEP295, CEP55, CEP85, CHTF8, CIT, COIL, COX5B, COXFA4, CPAMD8, CPNE7, CR1L, CROCC, CTAGE9, CTBP2,
CTC1, CTRB2, CUL2, CXCL1, CYP4F11, DDX1, DDX19A, DNAJA1, DNAJB11, DND1, DNLZ, DPH1, DPY30, DRAP1, DROSHA, DUXA, E2F3, EEFSEC, EIF5AL1, EIF5B, EMC1, EMC4, ENSA, FAM222B, FANCD2,
FANCI, FIS1, FKBP1A, FRAT2, FURIN, GFM1, GOLGA6B, GOLGA6D, GOLGA8M, GOLGA8R, H2AC25, H2AC7, H2AC8, H2BC14, H2BC3, H3-3B, H3C4, H4C5, HDAC2, HEMK2, HIF1AN, HK2, HLA-C, HLX, HMGN1,
HNRNPA1L2, HNRNPA2B1, HUS1, IER3IP1, IFITM2, IFNA21, IGF1R, IMMT, IPPK, IRS2, KAT2A, KATNB1, KIAA2013, KIF14, KIF18B, KLHDC8A, KLHL11, KMT2D, KNTC1, KRABD5, KRT33A, KRTAP10-1, KRTAP10-11, KRTAP10-9, KRTAP4-3,
KRTAP5-1, KRTAP5-3, LAGE3, LAMTOR4, LCE1B, LDB1, LENG1, LENG8, LGALS9, LGALS9B, LIG1, LIN54, LLPH, LRRC37A3, LRRC37B, LSM14A, MAF1, MAPKAP1, MAPRE1, MBTD1, MCMBP, MDM2, MDM4, MED10, MED19,
METTL1, METTL15, MIB1, MICOS10, MIOS, MLX, MMGT1, MMP23B, MRE11, MRGPRX3, MRPS25, MT1G, MT2A, MTF2, MUC20, MXRA7, MYBL2, MYO18A, NAA30, NASP, NDUFA8, NEUROD1, NEUROG1, NIPBL, NME2,
NPEPPS, NSMCE1, NSMCE2, NSMCE4A, NUP37, NUTM2A, NXT1, OR10C1, OR10H1, OR10H2, OR1D5, OR1E2, OR2L5, OR2M7, OR2T27, OR2T8, OR4N2, ORC3, OTX2, PARN, PARS2, PDCD6, PDCD6IP, PDK2, PDPR,
PDZK1, PEF1, PGM5, PHC2, PHF12, PLEKHM1, PLG, PNKP, POLR1G, POM121, POT1, POTEF, POTEH, PPARGC1B, PPM1D, PPP1CC, PPY, PRAMEF18, PRAMEF20, PRB2, PRCC, PRDM10, PRKRIP1, PSMD10, PSME1,
PSME2, PSMF1, PSMG1, PSTK, PTAR1, PTBP1, PTMS, PTP4A1, PTP4A2, PTTG1, RANBP1, RASA4, RBIS, RBM10, RFC1, RFWD3, RGP1, RHOA, RICTOR, RPL22L1, RPP25L, RRAGA, RRAGC, RREB1, RTN3,
RTTN, SEC24C, SEC62, SEPHS2, SEPSECS, SERF2, SFTA2, SINHCAF, SLC16A1, SLC20A1, SLC25A38, SLC25A5, SLC2A1, SLX9, SMS, SOCS5, SPATA31A7, SPICE1, SSBP3, STARD3, STN1, STRIP1, SUPT20H, SUZ12, TACC3,
TADA1, TADA2B, TADA3, TAF13, TAF1D, TAF4, TAF5L, TAF6L, TBL1XR1, TBR1, TEDC1, TEN1, TFAP4, THAP5, THOC6, TMEM41B, TMSB10, TNNT2, TPPP, TRIM61, TRNAU1AP, TSC22D2, TUBE1, TWF1, TXNRD1,
UBA6, UBAP2L, UBE2S, UBE2T, UBE2Z, UBE3D, UBR5, UGT2B11, UTP14A, VEZT, VKORC1L1, VPS16, VPS52, VPS54, VTI1B, WAC, WASHC2C, WHAMM, WRAP73, XRCC2, YEATS2, YTHDF2, ZC3H10, ZFR, ZNF143,
ZNF273, ZNF593, ZNF622, ZNF674, ZNF705B, ZNHIT1, ZRANB2, ZW10, ZWILCH

Set: D341 Med
